# Low grade serous carcinoma

Organism: Homo sapiens
Source: DisGeNET, all sources
Class: Neoplastic Process

Score below 0.1, mostly text-mined (11):
- BRAF (B-Raf proto-oncogene, serine/threonine kinase)
- KRAS (KRas proto-oncogene, GTPase)
- TP53 (tumor protein p53)
- ASNS (asparagine synthetase (glutamine-hydrolyzing))
- CCN2 (cellular communication network factor 2)
- FLNA (filamin A)
- NRAS (NRAS proto-oncogene, GTPase)
- TGFB1 (transforming growth factor beta 1)
- AGR3 (anterior gradient 3, protein disulphide isomerase family member)
- MIR510 (microRNA 510)
- LOC110806263

UMLS: C3839184
